ZNF143 (zinc finger protein 143)
Homo sapiens, ChEA3 tissue library, prostate

Content: genes co-expressed with the factor in samples of this tissue

Co-expressed genes (300):
RBM34, RMC1, BCCIP, ZNF202, ZNF222, MTM1, WASHC3, NUBP1, ODAD4, ZBTB14, AC084219.2, BBS7, ATG4A, SAAL1, ZFP1, TSNAXIP1, DRC10, LRRC23, DNAJA2, CUTC, RIBC1, ZNF77, PSME1, COPS2, RP11-762I7.5,
ZIM2, SIRAL1, RIT2, CTR9, MRPS22, ALKBH3, BTBD16, SPIN2B, TDRD7, CTD-2528L19.4, SLC39A12, HELQ, ELP3, ZNF34, HCN2, CCDC47, CTD-2026G22.1, AURKC, LGALS12, PARN, CHURC1-FNTB, BTBD10, PSD, HCST, PTS,
NT5C3AP1, TRMT1L, AC002985.3, TBX20, KRT83, CIDEA, CES5A, TOR1AIP1, TULP2, CTD-2587H24.4, ABCB7, SLN, BTBD8, BIRC7, CSNK1G3, COP1, DNAAF11, DYRK4, RP11-578F21.6, TSG101, HAND1, KDM1B, FABP4, DDX47, SPINK4,
TSKS, RHOXF1, SNCG, EGFL6, DEFB124, PPP1R36, USP28, RSL1D1, PGM2, SEL1L2, SLC5A7, XPNPEP2, RP11-244E17.1, DHX32, AIMP1, SNX31, ZNF420, UBA3, CAT, INTS14, EBF3, NDUFV2, RBBP5, MSANTD3-TMEFF1, HAS1,
S100A6, RP5-874C20.8, GLT1D1, RAB3IL1, RP11-343C2.11, SELENOS, WDR25, COX7A2, ZNF833P, CLNS1A, FXYD6-FXYD2, PUS3, IL13, ELL3, EIF1, PRRG1, CSDE1, ZNF622, MPHOSPH6, SLC41A2, WDR49, PPP1R14A, RP3-369A17.6, MAMSTR, MRPL39,
SPA17, CMAS, DCTN2, ANGPTL5, MFAP1, ZMYND15, ARPC4-TTLL3, TNNI2, POP5, SYN1, CASR, SLC6A12, RIOK2, STAM, TGS1, HUS1, PSME3, ETFDH, BSPRY, MASTL, C10orf95, CEACAM21, NPAS1, PLAAT5, MYOZ1,
SDCBP, VPS26A, LACTB, HSDL2, MYL6, CSTF3, CAPRIN1, TTLL1, IDE, ATOX1, MROH2A, TRUB1, TNNT3, NSMCE1, PTER, AQP11, GTF2A2, VAMP7, GTPBP4, PET117, CES1P1, ZNF454, PEX12, SLC9B2, TRAPPC1,
NOP10, ZNF239, BEND7, INTS9, TH, NSL1, PRIMPOL, VBP1, STRBP, BATF, SF3B2, ABRAXAS2, VIP, DHX40, ALKBH2, NUP88, RAD17, ZNF830, CETN3, RHOA, PRPF18, ART5, COX7A1, NARS1, PIWIL4,
SH3GL1P3, RARS1, RAB9A, PKD2L1, SLC13A2, NR1H4, UTP15, PITRM1, GDI2, CDC123, NFKB1, ABI1, MARCHF5, FBXO16, PSMB7, GTF2E2, SRR, THYN1, AIFM1, ASB7, PLAA, RTF2, PRPSAP2, SNRPD2, C21orf91,
BCO1, GFM2, RASGEF1C, FASTKD5, AC096949.1, PSMC1, GSTM1, TAC1, TAX1BP1, UQCR10, POLR2B, GYG2, POLR3B, DSG2, TBK1, SDAD1P1, HBS1L, PSMD6, NXT2, BLVRB, MTCP1, PSMA4, CDK8, SEC23B, PRELID3B,
BUD31, OSBPL11, TP53BP2, TBCE, CSNK1A1P1, STX3, ZNF597, AATF, NSMCE4A, PMS2, DNAJC25, PTPMT1, OXSR1, TTC13, MTIF3, PRDX5, ELP4, MRPL17, TRPT1, GPAM, THNSL1, DYNC1I1, PEX3, ATP13A4, DDX24,
SUPV3L1, SNTA1, HDX, VCP, OLA1, ZNF764, ZNF287, JPH1, SLC2A8, CASTOR1, KAT14, TFB2M, NDUFAF1, MIS12, SLC35F1, SLC9A6, PTGS1, CAMK1G, RNF34, PUS7, ME1, MICU1, AC002310.11, SBNO1, VPS37A
